Set: Melanoma A-375 BTO:0002806 SDC Rep1
Species: Homo sapiens
Database: Enrichr library ProteomicsDB 2020
Set type: proteins with high abundance in a cell line or tissue by mass spectrometry
Resource: https://www.proteomicsdb.org/

Genes (146):
- CCDC127 (coiled-coil domain containing 127)
- SLC30A1 (solute carrier family 30 member 1)
- SNX14 (sorting nexin 14)
- FBXO11 (F-box protein 11)
- ADGRE5 (adhesion G protein-coupled receptor E5)
- SLC35F3 (solute carrier family 35 member F3)
- LATS1 (large tumor suppressor kinase 1)
- SLCO4A1 (solute carrier organic anion transporter family member 4A1)
- RBBP7 (RB binding protein 7, chromatin remodeling factor)
- CBFA2T2 (CBFA2/RUNX1 partner transcriptional co-repressor 2)
- TOMM7 (translocase of outer mitochondrial membrane 7)
- HIGD2A (HIG1 hypoxia inducible domain family member 2A)
- CAST (calpastatin)
- COL7A1 (collagen type VII alpha 1 chain)
- ENO3 (enolase 3)
- CD55 (CD55 molecule (Cromer blood group))
- TXN (thioredoxin)
- ENG (endoglin)
- PVR (PVR cell adhesion molecule)
- KRT7 (keratin 7)
- TTC21B (tetratricopeptide repeat domain 21B)
- LARP6 (La ribonucleoprotein 6, translational regulator)
- TIMM23 (translocase of inner mitochondrial membrane 23)
- NAF1 (nuclear assembly factor 1 ribonucleoprotein)
- BAG1 (BAG cochaperone 1)
- MTRR (5-methyltetrahydrofolate-homocysteine methyltransferase reductase)
- TPCN1 (two pore segment channel 1)
- TMSB4X (thymosin beta 4 X-linked)
- TKT (transketolase)
- ALDOC (aldolase, fructose-bisphosphate C)
- XPA (XPA, DNA damage recognition and repair factor)
- TNRC6C (trinucleotide repeat containing adaptor 6C)
- ARF4 (ARF GTPase 4)
- STARD13 (StAR related lipid transfer domain containing 13)
- CLGN (calmegin)
- C12orf57 (chromosome 12 open reading frame 57)
- TAGLN2 (transgelin 2)
- HSPE1 (heat shock protein family E (Hsp10) member 1)
- PHF12 (PHD finger protein 12)
- PLP2 (proteolipid protein 2)
- ERGIC2 (ERGIC and golgi 2)
- ZBTB2 (zinc finger and BTB domain containing 2)
- GNG12 (G protein subunit gamma 12)
- YBX1 (Y-box binding protein 1)
- STOML2 (stomatin like 2)
- PLXNA2 (plexin A2)
- SLC39A8 (solute carrier family 39 member 8)
- ELOVL1 (ELOVL fatty acid elongase 1)
- BSG (basigin (Ok blood group))
- PDLIM5 (PDZ and LIM domain 5)
- PTGES (prostaglandin E synthase)
- ADAT1 (adenosine deaminase tRNA specific 1)
- ENO1 (enolase 1)
- BASP1 (brain abundant membrane attached signal protein 1)
- VTN (vitronectin)
- KDM6A (lysine demethylase 6A)
- TBX3 (T-box transcription factor 3)
- TRERF1 (transcriptional regulating factor 1)
- LMTK2 (lemur tail kinase 2)
- SENP6 (SUMO specific peptidase 6)
- SIK2 (salt inducible kinase 2)
- PCSK9 (proprotein convertase subtilisin/kexin type 9)
- TIMM13 (translocase of inner mitochondrial membrane 13)
- CPS1 (carbamoyl-phosphate synthase 1)
- UBQLN2 (ubiquilin 2)
- SLC38A5 (solute carrier family 38 member 5)
- RTN3 (reticulon 3)
- AHDC1 (AT-hook DNA binding motif containing 1)
- MANSC1 (MANSC domain containing 1)
- ANXA3 (annexin A3)
- PDE3A (phosphodiesterase 3A)
- TSC22D1 (TSC22 domain family member 1)
- CASZ1 (castor zinc finger 1)
- PRDX1 (peroxiredoxin 1)
- RMDN3 (regulator of microtubule dynamics 3)
- POLR2M (RNA polymerase II subunit M)
- HPRT1 (hypoxanthine phosphoribosyltransferase 1)
- PARK7 (Parkinsonism associated deglycase)
- PC (pyruvate carboxylase)
- KYNU (kynureninase)
- SLC7A5 (solute carrier family 7 member 5)
- BARD1 (BRCA1 associated RING domain 1)
- LYST (lysosomal trafficking regulator)
- SREBF2 (sterol regulatory element binding transcription factor 2)
- MAFK (MAF bZIP transcription factor K)
- NDEL1 (nudE neurodevelopment protein 1 like 1)
- EVI5 (ecotropic viral integration site 5)
- TOMM6 (translocase of outer mitochondrial membrane 6)
- VASN (vasorin)
- REST (RE1 silencing transcription factor)
- TNRC18 (trinucleotide repeat containing 18)
- PTMS (parathymosin)
- COX17 (cytochrome c oxidase copper chaperone COX17)
- TM4SF1 (transmembrane 4 L six family member 1)
- ANTXR1 (ANTXR cell adhesion molecule 1)
- GTF2IRD1 (GTF2I repeat domain containing 1)
- PDCD6 (programmed cell death 6)
- CISD1 (CDGSH iron sulfur domain 1)
- HTRA1 (HtrA serine peptidase 1)
- SORBS2 (sorbin and SH3 domain containing 2)
- TPD52L2 (TPD52 like 2)
- PDE4D (phosphodiesterase 4D)
- USP40 (ubiquitin specific peptidase 40)
- PACSIN3 (protein kinase C and casein kinase substrate in neurons 3)
- H1-2 (H1.2 linker histone, cluster member)
- CSRP1 (cysteine and glycine rich protein 1)
- B4GALT5 (beta-1,4-galactosyltransferase 5)
- RPLP2 (ribosomal protein lateral stalk subunit P2)
- SUB1 (SUB1 regulator of transcription)
- SOD2 (superoxide dismutase 2)
- DUT (deoxyuridine triphosphatase)
- PHF21A (PHD finger protein 21A)
- SLC39A14 (solute carrier family 39 member 14)
- ITGB8 (integrin subunit beta 8)
- EEF1B2 (eukaryotic translation elongation factor 1 beta 2)
- GPRC5A (G protein-coupled receptor class C group 5 member A)
- CD99 (CD99 molecule (Xg blood group))
- PHF3 (PHD finger protein 3)
- VAMP3 (vesicle associated membrane protein 3)
- RGL2 (ral guanine nucleotide dissociation stimulator like 2)
- HINT2 (histidine triad nucleotide binding protein 2)
- BANF1 (barrier to autointegration nuclear assembly factor 1)
- BCOR (BCL6 corepressor)
- MPZL1 (myelin protein zero like 1)
- KRT17 (keratin 17)
- RBMS2 (RNA binding motif single stranded interacting protein 2)
- POLI (DNA polymerase iota)
- TUBA4A (tubulin alpha 4a)
- CCPG1 (cell cycle progression 1)
- EPC1 (enhancer of polycomb 1)
- URM1 (ubiquitin related modifier 1)
- PPIA (peptidylprolyl isomerase A)
- ATP5PF (ATP synthase peripheral stalk subunit F6)
- MAPK1IP1L (mitogen-activated protein kinase 1 interacting protein 1 like)
- FCER1G (Fc epsilon receptor Ig)
- FAAP100 (FA core complex associated protein 100)
- PLA2G4A (phospholipase A2 group IVA)
- TMSB10 (thymosin beta 10)
- FLNA (filamin A)
- PLS3 (plastin 3)
- PAIP1 (poly(A) binding protein interacting protein 1)
- SET (SET nuclear proto-oncogene)
- CSPP1 (centrosome and spindle pole associated protein 1)
- CLDN1 (claudin 1)
- ARHGAP39 (Rho GTPase activating protein 39)
- PSPH (phosphoserine phosphatase)
